Organism: Xenopus tropicalis
Source: Gene Ontology annotations
Aspect: molecular function
Evidence codes: IBA biological aspect of ancestor

Genes annotated directly (3):
- slc30a1 (solute carrier family 30 member 1): enables, IBA
- LOC101730999 (probable zinc transporter protein DDB_G0282067): enables, IBA
- mcub (mitochondrial calcium uniporter dominant negative beta subunit): enables, IBA

GO term: calcium channel inhibitor activity
Binds to and stops, prevents, or reduces the activity of a calcium channel.
Identifier: GO:0019855
Parent terms: is a calcium channel regulator activity; is a ion channel inhibitor activity
